Organism: Homo sapiens
Source: Harmonizome dataset DepMap CRISPR Gene Dependency
Set type: cell line
Association: gene-cell line associations by sensitivity of cell line to gene knockdown
Measurement: relative cell proliferation

Genes (380):
FAM50B, USP42, ZNF541, STK11IP, DTX2, STMN4, IGFL4, IL22, CYP20A1, CAMSAP2, SHCBP1L, ZNF583, CORO1C, SACK1H, NYNRIN, GPR17, CEP120, KAZN, ARHGEF25, CDCA2, TBC1D16, SLC39A13, FLYWCH1, KIF21A, FERMT1,
SLCO5A1, KDM6B, TUT4, CYP26B1, KRT75, CLDN16, UACA, CTNND1, SSX2IP, TMEM151A, SLFN13, PCDHA3, P3H2, WNT10B, PDCD1, ANKRD13B, TMC1, SLC52A1, LGALS7, KSR2, MGP, SLC2A10, CRHR1, MRC1, LILRB3,
TSPEAR, ZCCHC7, CDH3, ADAM10, TBC1D2, CEMIP2, MYO15A, IPCEF1, OR5AS1, ENTPD1, HELZ, CLDN11, ZCWPW1, BAIAP2L2, SMAP2, FBP1, HEYL, DYNLT2B, ARHGAP21, GFI1B, SPARCL1, TNC, OR4A16, CTNNA1, TP63,
ZNF354B, GNLY, MTMR1, GPR37L1, FAM91A1, AKAP8, ADGRL2, FICD, S1PR5, CEP350, INF2, B4GALT1, SLC22A7, LRRIQ4, SLC16A8, GLIS2, DERL1, TICAM2, COL1A1, ZNF319, TDRD5, TDRD3, SLC4A1AP, TIGD3, HDHD5,
EDF1, PLXNB1, IQGAP1, TRIM62, IL2RA, GPR155, DAZL, KLF1, KCNK4, GAB1, GPR19, NANOGNB, SLITRK3, STOML1, PLEKHA6, HDAC6, TAX1BP3, EPS15, BLM, MRTFA, PCSK1, ZNF560, OR5L2, LCE1D, MTRF1,
MC5R, CCDC166, MZT2B, PRMT7, ARHGAP32, LPAR3, AGPAT2, MIGA1, KCNK17, NME5, C10orf105, DNAJC18, CEBPD, PEX1, VSTM2A, NDRG1, FHL3, CSMD1, CSAD, WIF1, PEX6, USP38, KLHDC4, HERC6, RWDD3,
RNF146, SYNC, ESCO2, GPR137C, CDK5RAP3, STAU1, SERPIND1, ARL11, AGK, FCN3, PTGER1, P4HTM, ST6GALNAC1, PTTG1IP, PSORS1C1, ERCC6L, EPX, GLYR1, SPATA20, SUN5, PTH2, YIPF7, USP54, ATL1, PRRG1,
NUP210L, GGA1, EIF4E2, NDRG4, NOS3, TENT5B, NKAIN4, ODR4, TRIM43, GJA4, TNS2, NAV1, USP34, MFNG, RNF26, EML3, CELSR3, RNASE7, ALPL, ATOSB, SOCS7, CHCHD5, ZRANB1, MOCS2, LTA,
TUB, RSPRY1, ESCO1, ABCC3, MS4A6A, ADAM15, GDPD5, HYLS1, ITGB1, SEPTIN11, FZD9, DNAJC13, KLF7, BCO1, OR2G2, AMIGO3, PRR23A, SLC25A16, CDRT15, INTS13, ARHGAP5, UFSP2, CCDC137, WASL, WDR37,
NAPEPLD, DRGX, RAB18, LTA4H, ST3GAL1, NEURL4, TBC1D20, TYW2, OTX1, EGFR, DNAL4, CNGB1, IL17D, CNPPD1, DHRS13, STAT4, EFCAB13, LUC7L2, VMA21, PAK6, MYBPC3, SLC30A6, ZC3H7A, CCER1, CATSPER1,
STAT1, TGFBR3L, ZFP69, RGPD4, DPH2, C21orf58, NPC1L1, RBM12, TFF2, ZNF317, DNAH3, SLC6A11, CYP11A1, SLC22A17, GCM2, PIPOX, PTPN12, MINPP1, ZNRD2, TMEM202, UBE2V2, FOXN1, GDNF, ZNF234, CLN6,
SHC1, NUFIP2, LMNA, EIF3L, SOX9, MOGS, ZNF737, FAM171A2, MAOB, CRAMP1, SACK1D, PDHA2, SH3BP1, CAPRIN1, WIPF2, MTERF1, MCEMP1, NIBAN2, CMTM2, ANXA8, PRKRIP1, LRRC58, CD300LB, SPOPL, CAMLG,
CMC1, TNNT2, STING1, ZNF679, SSH2, PINX1, GSC2, MEIOC, CKAP2L, CYB5B, CEPT1, LRRC59, SLAMF8, FLII, PADI2, ZNF320, WAPL, SRMS, PEX13, PIAS3, NEXMIF, UFC1, SOWAHA, ACOT12, MOSPD1,
SLC4A1, DHRS12, CCDC70, AMMECR1L, COL6A3, GARNL3, TUBAL3, SNAI2, DNAJC22, ALX3, OTUD1, APOBEC2, OR6K2, TAS2R46, FRMD7, GFRA2, PFDN4, TOP1MT, G3BP2, SLC51B, TRNP1, TM4SF18, PLS3, JKAMP, SLC25A28,
LNPEP, MCTP1, GCNT4, ARL2BP, PPP1R13L, SPSB4, ENDOG, SKIC2, PICK1, DEFB121, SPATS2L, GALNT4, DDX19B, CARD9, STRBP, MYLK3, DNAJA4, SAR1B, C18ORF21, APCS, SV2A, COG2, PELI1, GBX1, GOLGA8R,
CAND1, UFL1, TOM1L2, CDON, HSF5

Gene list: A388
cell line derived from Other Solid Cancers Metastasis (Cell Model Passports, SIDM00794)
Link: https://depmap.org/portal/cell_line/ACH-001442
